Gene list: Anencephaly
Species: Homo sapiens
Database: Enrichr library DisGeNET
Set type: genes associated with a disease
Resource: https://www.disgenet.org

Genes (22):
- B4GAT1 (beta-1,4-glucuronyltransferase 1)
- CECR2 (CECR2 histone acetyl-lysine reader)
- COMT (catechol-O-methyltransferase)
- DACT1 (dishevelled binding antagonist of beta catenin 1)
- EFNA5 (ephrin A5)
- FOXN1 (forkhead box N1)
- FUZ (fuzzy planar cell polarity protein)
- HLA-B (major histocompatibility complex, class I, B)
- KIAA0586 (KIAA0586)
- KIF7 (kinesin family member 7)
- LMNB1 (lamin B1)
- LMO4 (LIM domain only 4)
- MIR212 (microRNA 212)
- MIR451A (microRNA 451a)
- MKS1 (MKS transition zone complex subunit 1)
- MTHFR (methylenetetrahydrofolate reductase)
- MTRR (5-methyltetrahydrofolate-homocysteine methyltransferase reductase)
- RPGRIP1L (RPGRIP1 like)
- THAS (thoracoabdominal syndrome)
- TMEM216 (transmembrane protein 216)
- TRIM36 (tripartite motif containing 36)
- VANGL2 (VANGL planar cell polarity protein 2)
